Transcription factor: EN1 (engrailed homeobox 1)
Species: Homo sapiens
Database: ChEA3 tissue library, prostate
Content: genes co-expressed with the factor in samples of this tissue

Co-expressed genes (300):
RP11-397E7.4 CD200R1 NRROS GPBAR1 PRSS42P PDCL3P4 CRHBP CHST13 STK32B GYPE CFAP96 C1GALT1C1L RASL11B SHOX2 BTLA CRYGS NAT8B ROPN1L CD244 AC012358.4 CR1L DKK2 RP11-177C12.1 SPINK8 CD8B
ANKDD1B MGARP S100Z AC068134.10 GZMK XCL2 SPINK2 BFSP2 UROC1 RRH COL6A4P2 VAX2 RP11-168A11.4 PRSS44P SLC10A4 RPSAP70 CFAP184 GZMA GUSBP4 ZBTB12BP PROK2 GLRB ZBTB49 CD86 RP11-115L11.1
KLKB1 CTD-2124B8.2 RBMXP4 GAPT PITX2 CFAP90 TULP1 HGFAC FGFBP2 GP9 LTC4S PRSS50 SLC22A16 MKRN2OS RP11-379F4.1 KRT18P34 AC110615.1 RP11-40B20.1 RP11-420C9.1 SPATA9 GJC2 CLDN14 GPR171 RBP2 RP11-694I15.7
RP5-966M1.6 ALK BMP3 RP11-1365D11.1 SUCNR1 RP11-1E1.2 RP11-299J3.6 DPT IRX1 ATP5MC1P3 AC093162.5 AC021106.1 XCL1 HNRNPKP5 ABTB1 RP11-543B16.1 IGSF10 GPR150 DOK1 DNASE1L3 ANKRD18DP LINC02572 DRC1 MAP6D1 AC010468.1
PRSS45P NKAPL ASPRV1 RPS3AP5 RPL15P3 AL513523.1 AL513523.2 M1AP LYG1 RP11-573D15.1 NR1I2 CX3CR1 RTP5 FAHD2CP SEMA5B CD8B2 CD8A CTD-2325A15.3 AC008074.5 P2RY13 ZIC4 RXRG TNN RP11-175B9.3 CRYBA2
CMTM8 TIGIT ZAP70 PCDHB18P NLRC4 P2RY12 RPS3AP6 GNLY ZNF603P RNF175 RFX8 PRG4 SLC23A3 BTC AFP ABCG5 RP11-974F13.1 RPS27 FAM78B KCTD6 UCN TACR1 CDK4P1 LNP1 TMEM81
NMNAT3 RPLP1P6 DOK7 TIGD4 NEU4 PJVK RP11-723O4.6 OXER1 CD180 TNRC18P1 KLHDC8B AC009060.2 ABLIM2 ZKSCAN8P1 ZFAND2B RP11-379K17.5 TMIE CIB4 ADRA1B FTOP1 CCRL2 PCDHB4 PCDHB15 ANKRD53 RP11-348H3.2
P2RY14 CYTL1 TRPC3 BST1 ACKR4 POU5F1P6 PCDHB7 SMIM43 EPHB1 CCDC152 PTH1R AC011380.8 NCF2 RP13-512J5.1 SLAMF1 SPP1 TIMM8AP1 LRRC70 POMC FASLG STIMATE-MUSTN1 TIFAB AADACP1 TRIM61 SNTG2
AC009014.3 RP11-434H6.2 CTD-2012J19.2 C4orf50 CXCR2P1 DDX11L2 UGT3A2 BBS12 RP11-379B18.1 CHI3L1 CD1E MEGF10 HMGB1P3 RP11-95I19.1 CTD-2195M15.1 EMC3 CXCR1 SLC6A1 RP11-111H13.1 RPL7P18 RP3-469D22.1 HESX1 CCR2 CDK15 CLEC3B
IGKV2D-28 CCR5 UQCRBP3 CD247 TIMD4 MSTN RP1-130G2.1 CDH12P2 CCR1 CTD-2015H6.2 SEPHS2P1 CIDEC PIGZ TEX44 FCGR3B OR2W3 TIMP4 PTGER4 PF4 BGLAP MTCO3P9 HPGDS FAM86MP HYAL1 TMEM198
TLR1 MFSD2B MRAS PLAC8L1 GRIA4 RP11-38C17.1 ZNF366 RP11-798K23.5 ZMYND10 TEC RTP4 AC132008.1 ZNF602P IBSP SDHAP3 AC007679.4 IGHVII-44-3 SLC6A7 ITGA10 ARHGAP30 MATN3 AC024937.6 HMGB3P3 S100A13 PLEK
ABCG2 ERICH6 PLCL2 RP11-555K12.1 LARP1P1 VIT PPM1M RP11-231E6.3 AC125238.3 CLEC4F HMGB1P31 CCDC39 ZPBP2 RP11-472B18.1 RP11-281O15.7 AC069257.6 RP11-641C17.2 LRRC14B CAPSL TM4SF19-DYNLT2B DDTP1 RP4-612B18.3 RP11-72M10.4 MAP10 SNORC
